PMC8068315-NIHMS1689264-supplement-3.xlsx-2 LowSel Up-Gene
Homo sapiens, Enrichr library Rummagene signatures

Study: PMC8068315
Set type: gene sets mined from supplementary tables of open-access papers
Resource: https://rummagene.com/

Labelled up (49):
- GSK3A (glycogen synthase kinase 3 alpha)
- PLPP5 (phospholipid phosphatase 5)
- MAP3K14 (mitogen-activated protein kinase kinase kinase 14)
- PPP1R16B (protein phosphatase 1 regulatory subunit 16B)
- BRDT (bromodomain testis associated)
- KDR (kinase insert domain receptor)
- CDK10 (cyclin dependent kinase 10)
- INPP5E (inositol polyphosphate-5-phosphatase E)
- PRKD2 (protein kinase D2)
- INPP5J (inositol polyphosphate-5-phosphatase J)
- PPP6R2 (protein phosphatase 6 regulatory subunit 2)
- ACP1 (acid phosphatase 1)
- PRKCH (protein kinase C eta)
- PBK (PDZ binding kinase)
- DUSP11 (dual specificity phosphatase 11)
- PTP4A3 (protein tyrosine phosphatase 4A3)
- CERKL (CERK like autophagy regulator)
- PI4K2B (phosphatidylinositol 4-kinase type 2 beta)
- RIPK3 (receptor interacting serine/threonine kinase 3)
- STK38L (serine/threonine kinase 38 like)
- PPTC7 (protein phosphatase targeting COQ7)
- PTPRG (protein tyrosine phosphatase receptor type G)
- PTPA (protein phosphatase 2 phosphatase activator)
- CERK (ceramide kinase)
- CDK3 (cyclin dependent kinase 3)
- PPP1R12A (protein phosphatase 1 regulatory subunit 12A)
- PLPPR3 (phospholipid phosphatase related 3)
- PPP1R13L (protein phosphatase 1 regulatory subunit 13 like)
- RPS6KB1 (ribosomal protein S6 kinase B1)
- PPP6C (protein phosphatase 6 catalytic subunit)
- PRAG1 (PEAK1 related, kinase-activating pseudokinase 1)
- DAPK2 (death associated protein kinase 2)
- RPAP2 (RNA polymerase II associated protein 2)
- PI4K2A (phosphatidylinositol 4-kinase type 2 alpha)
- DUSP23 (dual specificity phosphatase 23)
- PPP2CA (protein phosphatase 2 catalytic subunit alpha)
- MAST1 (microtubule associated serine/threonine kinase 1)
- DUSP6 (dual specificity phosphatase 6)
- PPP1R3D (protein phosphatase 1 regulatory subunit 3D)
- TSSK3 (testis specific serine kinase 3)
- INPP4B (inositol polyphosphate-4-phosphatase type II B)
- CDC42BPA (CDC42 binding protein kinase alpha)
- MTMR10 (myotubularin related protein 10)
- AURKC (aurora kinase C)
- PIK3R2 (phosphoinositide-3-kinase regulatory subunit 2)
- LPIN2 (lipin 2)
- PPM1H (protein phosphatase, Mg2+/Mn2+ dependent 1H)
- INPP4A (inositol polyphosphate-4-phosphatase type I A)
- NTRK3 (neurotrophic receptor tyrosine kinase 3)
